Organism: Drosophila melanogaster
Source: TransmiR v3, ChIP-seq

Level 1: binding at a predicted promoter (37):
dme-mir-4971 dme-mir-308 dme-mir-33 dme-mir-2489 dme-mir-10404 dme-mir-4977 dme-mir-4918 dme-mir-4964 dme-mir-313 dme-mir-4980 dme-mir-281-1 dme-mir-4956 dme-mir-7 dme-mir-9384 dme-mir-4949 dme-mir-1010 dme-mir-967 dme-mir-9377 dme-mir-310 dme-mir-9379 dme-mir-4987 dme-mir-1013 dme-mir-1003 dme-mir-991 dme-mir-4962
dme-mir-4940 dme-mir-4952 dme-mir-312 dme-mir-992 dme-mir-311 dme-mir-9382 dme-mir-4972 dme-mir-2492 dme-mir-1015 dme-mir-2500 dme-mir-281-2 dme-mir-2498

Transcription factor: gfzf (GST-containing FLYWCH zinc-finger protein)
